Organism: Mus musculus
Source: Gene Ontology annotations
Aspect: molecular function
Evidence codes: IBA biological aspect of ancestor; IDA direct assay; IEA electronic annotation; IPI physical interaction; ISO sequence orthology; ISS sequence or structural similarity

Genes annotated directly (17):
- Celf1 (CUGBP, Elav-like family member 1): enables, IDA (occurs in liver) PMID:16931514
- Dapl1 (death associated protein-like 1): enables, ISS
- Ddx3x (DEAD box helicase 3, X-linked): enables, ISS; ISO
- Eif2b5: enables, IEA; IBA; ISO
- Eif2s2: enables, IBA
- Eif3b: enables, IEA
- Eif3c: enables, IEA
- Eif3f: enables, IDA (has input Eif3m) PMID:24003236; IEA; IBA
- Eif3m: enables, IDA (has input Eif3f) PMID:24003236
- Gle1 (GLE1 RNA export mediator): enables, IBA
- Larp1 (La ribonucleoprotein 1, translational regulator): enables, ISS; IEA; ISO
- Lin28a (lin-28 homolog A): enables, IPI with Eif3b (has input Eif3b) PMID:17473174
- Polr2d (polymerase (RNA) II (DNA directed) polypeptide D): enables, IBA
- Syt11 (synaptotagmin XI): enables, IPI with UniProtKB:Q1JU68 (occurs in type B pancreatic cell) PMID:24882364; IPI with UniProtKB:Q4G061 (occurs in type B pancreatic cell) PMID:24882364
- Tbl2 (transducin (beta)-like 2): enables, IEA; ISO
- Trim32 (tripartite motif-containing 32): enables, IPI with Eif4a2 (has input Eif4a2) PMID:16243356
- Zpr1 (ZPR1 zinc finger): enables, IPI with UniProtKB:P68104 PMID:9852145; IEA; ISO

Genes annotated directly: enables, ISO (8):
- Bc1 (brain cytoplasmic RNA 1)
- Cacna1c (calcium channel, voltage-dependent, L type, alpha 1C subunit)
- Eif2b4
- Eif4ebp1
- Fmr1 (fragile X messenger ribonucleoprotein 1)
- Rps19 (ribosomal protein S19)
- Rps24 (ribosomal protein S24)
- Rps3a1 (ribosomal protein S3A1)

Further genes annotated to more specific terms (13):
Eif2ak3, Angel1, Eif5, Eif4g1, Eif4ebp2, Eif4e, Hhex, Eif4ebp3, Ppp1r15a, Nck1, Ppp1r15b, Rbx1, Eif2ak4

GO term: translation initiation factor binding
Binding to a translation initiation factor, any polypeptide factor involved in the initiation of ribosome-mediated translation.
Identifier: GO:0031369
Parent terms: is a protein binding
Child terms with annotated genes: eukaryotic initiation factor 4E binding (9); eukaryotic initiation factor 4G binding (1); eukaryotic initiation factor eIF2 binding (6)
